FEXOFENADINE HYDROCHLORIDE
Homo sapiens, DSigDB

Evidence: ChEMBL activity

Targets (1):
- ALOX15 (arachidonate 15-lipoxygenase): Potency 19952.6 nM
